# CHILD syndrome

Organism: Xenopus tropicalis
Source: Alliance of Genome Resources disease annotations
Evidence codes: IEA electronic annotation

A syndrome characterized by congenital hemidysplasia, ichythyosiform erythrodema, and limb defects that has material basis in heterozygous mutation in the NSDHL gene on chromosome Xq28.

Associated genes (1):
- nsdhl (NAD(P) dependent 3-beta-hydroxysteroid dehydrogenase NSDHL): implicated via orthology, IEA based on NSDHL (Hsa)

Identifier: DOID:0111822
Synonyms: CHILD nevus; congenital hemidysplasia with ichthyosiform erythroderma and limb defects; congenital hemidysplasia with ichthyosiform nevus and limbs defects; unilateral ichthyosiform erythroderma, with ipsilateral malformations, especially absence deformity of limbs
Parent terms: is a autosomal recessive congenital ichthyosis; is a X-linked dominant disease; is a syndrome; is a Congenital Limb Deformities; is a Multiple Abnormalities
